GO term: galactosylxylosylprotein 3-beta-galactosyltransferase activity
Species: Schizosaccharomyces pombe
Database: Gene Ontology annotations
Description: Catalysis of the reaction: 4-beta-D-galactosyl-O-beta-D-xylosylprotein + UDP-galactose = 3-beta-D-galactosyl-4-beta-D-galactosyl-O-beta-D-xylosylprotein + UDP.
Identifier: GO:0047220
Parent terms: is a UDP-galactosyltransferase activity; is a catalytic activity, acting on a glycoprotein
Aspect: molecular function
Evidence codes: IEA electronic annotation; TAS traceable author statement

Genes annotated directly (1):
- pvg3 (galactosylxylosylprotein 3-beta-galactosyltransferase Pvg1): enables, TAS PMID:15173185; IEA
